Disease: Axenfeld-Rieger syndrome type 1
Species: Drosophila melanogaster
Database: Alliance of Genome Resources disease annotations
Description: An Axenfeld-Rieger syndrome characterized by abnormal development of the anterior segment of the eye, and results in blindness from glaucoma in approximately 50% of affected individuals that has material basis in heterozygous mutation in the homeobox transcription factor gene PITX2 on chromosome 4q25.
Identifier: DOID:0110120
Synonyms: RGS; RIEG; RIEG1; Rieger syndrome type 1
Parent terms: is a umbilical hernia; is a myotonic dystrophy type 1; is a anodontia; is a Axenfeld-Rieger syndrome; is a anus disease; is a Facies; is a Corneal Opacity; is a Craniofacial Abnormalities
Evidence codes: IEA electronic annotation

Associated genes (1):
- Ptx1 (Ptx1): implicated via orthology, IEA based on PITX2 (Hsa), Pitx2 (Mmu)
